Organism: Homo sapiens
Source: Rat Genome Database disease ontology annotations
Evidence codes: EXP inferred from experiment

Genes annotated directly (1):
- PSCA (prostate stem cell antigen): EXP from CTD PMID:18488030

Disease: linitis plastica
A condition where the stomach wall becomes thickened, rubbery and loses its ability to distend. The stomach assumes a 'leather bottle' shape. It is most often seen in adenocarcinoma of the stomach. The term is often used synonymously with diffuse adenocarcinoma of the stomach.
Identifier: DOID:4023
Synonyms: leather-bottle stomach
Parent terms: is a scirrhous adenocarcinoma; is a gastric diffuse adenocarcinoma
